Organism: Homo sapiens
Source: GenCC gene-disease validity submissions

Genes (1):
- ADAM9 (ADAM metallopeptidase domain 9): moderate (autosomal recessive, Ambry Genetics); definitive (autosomal recessive, Illumina) PMID:9409519 PMID:20806078; strong (autosomal recessive, Labcorp Genetics (formerly Invitae)) PMID:19409519 PMID:23661369; definitive (autosomal recessive, G2P) PMID:19409519 PMID:25091951; 1 more

Disease: cone-rod dystrophy 9
Identifier: MONDO:0013002
